microRNA set: tight junction assembly (GO:0120192)
Species: Mus musculus
Database: miEAA, GO Annotations indirect mature

microRNAs (11):
mmu-let-7b-5p, mmu-miR-1192, mmu-miR-155-5p, mmu-miR-185-5p, mmu-miR-204-5p, mmu-miR-26a-5p, mmu-miR-3065-5p, mmu-miR-3473a, mmu-miR-362-5p, mmu-miR-495-3p, mmu-miR-882
